# protein targeting to lysosome

Organism: Danio rerio
Source: Gene Ontology annotations
Aspect: biological process
Evidence codes: IBA biological aspect of ancestor

The process of directing proteins towards the lysosome using signals contained within the protein.

Genes annotated directly (2):
- scarb2b (scavenger receptor class B, member 2b): involved in, IBA
- sorl1 (sortilin-related receptor, L(DLR class) A repeats containing): involved in, IBA

Further genes annotated to more specific terms (2):
- gnptab (N-acetylglucosamine-1-phosphate transferase subunits alpha and beta)
- hspa8 (heat shock protein 8)

Identifier: GO:0006622
Synonyms: protein-lysosome targeting
Parent terms: is a protein targeting to vacuole; is a lysosomal transport; is a protein localization to lysosome
Child terms with annotated genes: N-glycan processing to lysosome (1); protein targeting to lysosome involved in chaperone-mediated autophagy (1)
